Transcription factor: NFE2 (nuclear factor, erythroid 2) (part 1 of 5)
Species: Homo sapiens
Database: TFLink, small- and large-scale evidence

Targets (15179):
ANKRD13C, CPS1, HASPIN, CCDC9B, CHCHD1, CNGA3, STING1, BICDL1, WASHC2A, GNAO1, FAM193B, PLK5, NPM3, ETV3, ACAN, STX18, TPP1, SCAP, ZC3H12A, CERT1, FAM221B, ACADM, ZSWIM7, OR9A4, STARD3NL,
DKK3, GULP1, ZNF556, NHLRC3, PRR4, LYSMD4, CER1, NEK5, NADK, PAQR4, POLR2C, NAA16, NAE1, SLC16A1, ZNF414, GNAS, USB1, PRAG1, SLC25A23, KCNAB3, DRD2, KIAA0319, CYP24A1, SCNN1G, SSH1,
TRMT5, TSPAN8, TRPC4, HOXC13, PATL1, ANAPC5, CITED4, PABPC1L, TNFRSF10D, CAMSAP2, IL1RAP, ADGRF2P, TRAM1L1, ECHDC3, SOCS2, CDC20B, ZNF573, PPM1K, RBM26, KDM5B, KIF16B, UBXN1, FAM8A1, ELOVL2, PNPO,
HIVEP3, CFAP65, GRB14, IFT46, ANKS1B, CCDC86, ASF1A, SURF6, LY6G5C, GPHRA, ZNF684, AHR, BEND6, NCAPD2, ZCCHC4, AMZ2, CACNG7, ABTB3, ZCCHC14, NDUFAF4, OR10H1, CYB561, EMC8, CD84, VEZT,
CS, MSLNL, MAP9, PLPPR2, SULT2B1, TRAF3IP3, KAZN, ICAM3, FUT8, IFI27L1, HIPK2, TRIM6-TRIM34, B3GNT4, TMEM106B, RPS2, MUC3A, ELP4, B4GALNT1, AGO1, NRTN, IRS1, DHPS, SDCBP2, LTB4R, CDC27,
OLFML3, HAUS1, CALCB, ALDH3B1, PECAM1, SPNS2, ZNF862, ZNFX1, SRPK1, C8orf33, GRAMD1B, CDH16, FAM227B, LYPLAL1, NUDT7, HCFC1R1, TARM1, CEACAM18, SPOUT1, FNDC3B, LYL1, TCFL5, UTY, WWC3, PDPR,
COA1, TTYH2, ZNF680, SLC71A3P, MUC13, SLC2A11, MDH1, ADIRF, IFT70A, AFTPH, DLGAP4, ENKD1, EEF1G, SERPINI1, TRGV1, PEMT, ALKBH4, TMEM128, PTK2, CGB1, PBXIP1, MT1X, TAB1, VPS8, MYLK3,
MYL6B, EFR3A, COPB2, PIK3CG, KIF18A, KIF2C, USP16, KCTD2, PRDM1, SLC7A7, ZNHIT2, CD36, TOP3B, CMKLR2, PSMD12, FCHSD1, NUP58, TRDV3, CBLL1, JPT2, PSMA3, MTFR2, SLC35D3, MSH5, CCT2,
AARS2, CCL17, LMTK1, CDH17, OMG, TSC1, ZNF511-PRAP1, CHP1, TJP1, WDR45, PDE8A, MT-CO1, SPHK1, DPY19L1, BMPR1A, ZNF140, RBAK-RBAKDN, CSGALNACT1, CACNA1H, MAP3K6, ZSWIM1, PTX4, PANO1, ZNF623, GPR143,
FAM131B, C3orf52, JMY, NREP, TMEM200C, CCDC159, DPP3, CERK, AP4S1, TIGD3, SLFNL1, NPR1, MATK, ANKRD34B, NEK4, CNTN5, CNTNAP5, SLC12A3, NDUFS2, MRPS16, SOHLH2, TH, CTPS2, SLC10A7, DRGX,
PET117, FAM131A, MVD, ECD, GPR139, ADAM9, ANP32B, DCUN1D1, ARF4, PRSS36, PPIG, BTBD18, COL17A1, FXR1, FOXA2, PRR16, MRPL24, CPT1A, THEMIS2, HOMER1, SMPD3, SYMPK, TSPOAP1, C16orf95, DNAH14,
CCDC87, FBXO24, ZNF689, RAB14, CHD3, FNBP4, ANKRD45, ST7, SMAD6, MED22, PYGO2, PUM2, C14orf39, RASGRP2, ZNRF1, DAPK3, FUT3, BDH2, CD79B, EIF3G, BACH2, IGLC1, DMRTB1, CFH, SPAST,
SPOPL, UROD, KBTBD2, PLA2G4A, SCD, CASP6, PCTP, CCDC146, SYT15, CSTB, MGMT, MAP1S, CSNK1G3, DSE, CLK4, LOC645967, ETV6, FRS2, CLIC4, RDH10, LGR6, ASDURF, NPL, UBALD1, DENND2D,
UBIAD1, SPRY2, WDR64, ANKRD18A, STK11, HUWE1, GNG5, JAML, BAD, RNF215, COA4, TMEM79, PLXNB2, VMA21, RPL8, MRRF, HPGD, DRC12, PAQR6, RAF1, SGSH, ACSM3, SCO1, FLRT2, TMPRSS11F,
CEACAM3, LOC730098, CDCA3, SNRNP27, FNDC8, CRYBB1, DHX15, KIRREL1, UBE2D3, RPP40, DESI1, ZNF540, GDA, CDKN3, RNF123, CLEC3B, HADHB, SEC22B, CELF1, G2E3, CUL4B, RBBP6, RPL11, NAPG, FBXL7,
APOC2, FKBP9, DHRS1, EEF1E1, SIK3, ARL8B, ECI2, CNOT7, DGLUCY, KIAA1191, JPT1, AARSD1, IGF2R, ATOX1, NXPH3, IMPA2, NBPF26, RARA, SLC27A3, APPL2, PPP2R3C, TNKS2, VAMP8, RUBCNL, KCNIP2,
GIMAP4, CYTH1, HLA-DPA1, TWF2, FUT7, CAPZA1, GTF2A2, SIRT4, BAG4, LRP8, TRPV3, MREG, PSMD7, SLC39A13, CEACAM5, PDGFRL, PIK3CA, ARSG, FAM89A, TRAJ40, DAP3, ABHD12B, USF2, MARCHF10, SIGMAR1,
VSIG10, JTB, OR56A5, DDHD2, ZNF256, WNT1, PLIN3, DDX27, THNSL1, HEY2, SLC24A3, CDKL2, CSGALNACT2, EFCAB6, DGKQ, DSEL, RMDN2, ABLIM1, PKM, ZNF534, DBT, RBMS2, PPP1R37, GPR34, RUSC1,
KCTD1, TEN1, GRHL2, CROT, IL6, P2RY1, COL4A4, STARD13, HIF1AN, FKBP7, UPF3B, DHRS9, SLC25A53, NFASC, DERL1, ABHD5, SMARCA5, CD163, MAP3K2, DCP1B, MT2A, ZMPSTE24, AEBP2, BLTP1, CACNB4,
YTHDF3, LRRC36, ARHGEF12, TMEM35B, PLEKHG6, NAA15, GCA, MPHOSPH10, SLC30A6, SMYD3, SDHAF2, ARHGAP5, AP1M2, ARPIN, CWC15, TRBV15, ISCA1, CEP76, PSAT1, GAA, SPON1, GORASP2, TENT5A, KLHL7, CD58,
CDC42SE2, SSUH2, PCCA, APOC4, SRSF7, SUSD5, RABEP1, MAFG, BMP6, CIDEB, PINLYP, GMFG, CENPF, DCTN5, RANGRF, GGH, KRTAP10-7, PRDM5, SCARB1, CLVS1, CHTOP, ULBP3, TAF6L, SIGLEC9, SGPL1,
GRIPAP1, H3-3A, ZNF628, LIPN, SLBP, DPY19L3, PRPSAP2, PGAM4, TPGS2, MTDH, CCRL2, PIGS, PFAS, C1orf21, SLC25A48, PSME1, CREM, HCST, FGF21, FGF18, CTPS1, TP53AIP1, DMPK, IBTK, TUSC1,
AIF1L, MYBBP1A, OAZ3, ZFP3, HEY1, HPS1, NCR3, ZBTB14, RBBP7, WASHC4, RAB34, TAB2, PPM1B, TMEM200B, EMC7, PGBD4, SCNN1B, VANGL2, RFFL, RELT, ACBD4, MCRS1, ATP10A, PPFIBP2, ERLIN2,
PNPT1, FGFBP2, HIC1, TLE3, CEBPG, BLOC1S5, LCP1, RDX, GPATCH4, EMILIN1, TRPT1, KLHDC10, VPS13B, FSD1, POC1B-GALNT4, DUSP14, CASS4, ULK3, EIF4E2, PCID2, ADM, LCK, AOC1, NOPCHAP1, HTR1A,
CFAP97, STX2, CELA1, ARID5B, LCN15, KY, SRSF2, DAPK2, ADAM28, SPOCD1, PGA5, PTGER4, ZNF460, CCNY, ZNF223, SLC35F4, RRM1, ARL6IP1, SURF1, SYNC, KDM4A, PPP2R1B, KCP, WDR53, SSMEM1,
C19orf12, ARFIP1, CRYGB, DAO, SS18, PNOC, PRSS55, PNMA8A, GSKIP, PRKAR2B, PALS2, PPP2R5D, PPT2, FABP5, SERTAD1, NPR3, ADORA2B, RASIP1, DNM2, CDV3, XPO6, BKGD, NSUN6, ZNF703, HYCC1,
ARPC1B, NDE1, RBMX, PDSS1, OIP5, MEIOSIN, TRIM36, URB1, SLC39A8, PEX19, AK1, ZFP36L1, FZD8, PLCG1, DYRK1B, HPRT1, ZDHHC16, TARBP2, TECPR1, XPNPEP3, SLC7A6OS, TPH2, TRAK2, POU2F2, MIB1,
ICAM4, HDLBP, TAC3, OR2B6, APBB2, KIFBP, PLPP3, RNASE6, FANCB, STIMATE-MUSTN1, PINK1, FAM114A1, EPHX1, ASCC3, MARVELD3, PDCL, ORMDL2, MCCD1, MAN1B1, RD3L, ZNF488, AQP6, ZNF671, BRI3BP, FAM234B,
INSM2, SF3B4, DENND3, BLTP2, MCL1, EXOSC2, GALK2, LHFPL4, SCAMP5, SLC22A11, ACOT9, IRAK4, PPP1R10, MYZAP, RAB6B, TDO2, SYTL1, RSPH6A, ATG4A, TMEM131, ATXN7L3B, TOP2B, HSPA6, ABCG1, EXTL2,
KIAA1217, DAPK1, SDR9C7, PARVA, CCDC17, ZNF669, RPL26, RFX4, UNC79, IGHV3-23, RPUSD2, PRADC1, RSAD1, ERCC1, CARINH, RHOH, XRCC2, AHNAK, CKLF, ALPK1, CARD14, ZSCAN5A, PLCL1, BBS9, MRO,
RPL7, PTPRU, C6orf52, HK1, RBM20, RPL13, PDGFRB, IGFBP6, SPP1, UTP23, DIRAS2, IQGAP2, PARD6A, SERPINA5, EFNA4, NEMP1, WSB1, YJU2B, AIMP1, PIBF1, BPNT2, ARMCX3, SLK, BCAM, SAMD9,
AFMID, SLC6A9, RHPN2, FOLR1, ANKRD20A4P, SEC63, PIK3C2B, USP8, CCM2, AIPL1, BMPR2, PTCHD4, FOSL2, PRKRA, URB2, PAQR8, SAXO6, IKBIP, NDRG4, CPA5, RP2, DHX35, ATF1, COPS3, IKBKE,
PWWP2B, PHOX2A, PCED1A, EDRF1, IL10, ZNF304, PAQR3, ARHGAP40, PRIM2, SLC25A42, ATP7A, RUNX1, SMPD4, POLD2, USF3, TXNDC17, FBXL2, PRSS50, SCOC, SNX32, TTC39B, POLR2A, TUBGCP2, SLC6A4, EIF4A1,
SLC35D4, PKD1L1, OGFOD2, GNA14, MID1IP1, FOXS1, PIR, UBE4A, DCTPP1, LPGAT1, TRAF1, HAL, EGFL7, PTRHD1, ENDOV, NELL1, ZNF345, SLIRP, LRRC8B, CMAS, CCDC120, MYL9, ETHE1, ZNF670, INTS14,
NEU3, USP48, ELF3, IER2, SEZ6L2, NPR2, CPT2, TBX6, LCMT1, SMIM22, SPG11, AMACR, NR4A3, TENT5B, CYB5R2, DXO, RPL17, CDKL3, ST13, ZSCAN12, GSTO2, HAO2, SLC6A17, DDX39A, ZFAND6,
FUS, TRIM69, RIPPLY2, RFC5, LSMEM1, RSL24D1, GRK6, RNASEL, ZNF792, PRPS1, CFAP161, FGF22, SLC67A2, SH3KBP1, NAA38, LIG4, LUC7L2, CISH, AGFG1, SMYD5, PDE4B, CTCF, UNC13D, ARHGEF10L, CCDC82,
ADCY1, SNX19, MPV17L, FBXO3, DUS1L, CSNK2A1, GCDH, PSKH1, ZNF74, PTPRD, CNTFR, DCLRE1A, FLNB, UBR7, CAPN5, GABARAP, UTP18, DERL3, VPS39, HSBP1L1, DUSP8, SCUBE2, AGRN, OTUB1, ATP6AP1,
UBE2QL1, ATP5MC1, ZNF850, EVI2B, H2AC6, DNAAF8, TUBD1, GMCL1, PPP6R3, SEPSECS, NCAPD3, CYRIB, TMEM223, IFI6, SMARCAL1, LRRC25, GXYLT2, TMEM156, MZT2B, GNL3L, PERP, DIRAS1, JDP2, SLC4A11, TNFRSF1A,
IER3IP1, TKT, DRC5, NEK11, CANT1, MRTFA, SMAGP, MMP23B, CHTF8, LARP4, RNFT1, PHF21B, RASA2, RPS8, KCNJ15, FBXL19, IFI16, ZBTB17, RUSC2, MIDN, HS3ST3B1, DNM1, MPDZ, PSMB10, NT5DC4,
TGM2, RPP14, TRBV5-1, GAB1, LHX6, CTNS, TPSG1, CNIH1, CCDC50, MED13L, HSPA9, WWC1, F5, ZNF672, TTLL11, PSMC2, FOLR2, MORF4L1, ZGLP1, GRK2, MLLT6, ANXA2R, BRAP, TMEM26, GSTA4,
STOM, MRPL40, SAA1, PDCL3, MEGF10, RABGGTA, CHODL, KCNN1, TMEM218, SLC1A4, WLS, GPCPD1, TCAP, ZNF407, FBXL15, RNF10, CEP15, GBP5, GATD3, ACTN2, GNPAT, ZNF362, PIGQ, ACOX2, ATP5ME,
HSF2, GPR137, TGFBR3, CDCA7L, UTP6, SEPTIN8, C11orf42, DDIAS, H2AC7, HNRNPDL, COL1A2, NHSL2, GRIN3B, CASQ1, CGAS, SGCE, STAT3, DLG3, MIGA2, HBZ, NDUFAF6, TBC1D10C, IFT88, MICB, DYNLT2,
VPS33A, PIWIL2, EDEM1, RASAL3, CDK11A, NTPCR, HGS, FAM76B, PEX13, DUSP13B, GET3, PKIG, DPH2, CRLF1, FTSJ3, UXS1, TNFRSF10C, DBNL, CYBC1, HMGB3, COPS6, EIF2AK3, MAP3K10, UTP25, SUB1,
PSMC4, TLDC2, RBM28, C11orf65, DKK1, TMEM255A, HYAL3, CPTP, TOMM20, MACC1, COL7A1, EML4, RCVRN, TSPAN33, PLEKHG4, HBM, GOLGA6L7, TST, NANP, ZNF768, IGLV6-57, C14orf119, ALDH2, SNX21, DES,
OCC1, DACT2, SRA1, ST3GAL4, ZMYND10, UVRAG, C19orf38, GOLT1B, AKT2, ZNF718, FBXW8, PTPN4, UTP11, CCDC27, C1orf115, LHX3, MAP3K20, ZFTA, SNAPC4, LDB3, AHCY, GPN2, ZDHHC18, GIN1, SPATA20,
PI4K2B, CREBBP, PALM, NUDCD2, ZNF32, NFKBID, AP5Z1, KCNN3, CFAP298, FOXO4, BIN2, GOSR2, PEX16, HACD3, FCRLA, NXT1, PATZ1, PPCDC, ANGEL1, H2AC18, GAN, TRAM2, SRSF10, PHF10, CIMIP7,
BIRC6, EBF4, CSNK2B, OSM, OSBP, TRIML2, ARHGEF19, TCOF1, ACTR1B, E2F3, CHRNB2, RPS17, DIS3, DEF6, ANKRD54, PARG, CASD1, B4GALT6, SNX2, NDC80, BYSL, ARG1, APBB1IP, DCP1A, BBS12,
HSP90B1, KRTAP5-11, BTRC, DGKB, TRRAP, POLR2M, B3GALNT2, FBXO6, RIMS1, DCDC2B, KCTD10, ANKRD27, KRTAP10-6, NSG2, CCNA2, ZC3H3, ZNF280D, PELP1, PTPRN2, HCK, HOXB4, WDR81, TRMU, SUMO1, USP4,
PIK3R3, CLDN15, RUFY4, TSSK6, MED31, ALG5, GAS1, CRYL1, CSF2RA, ZDHHC8, GEMIN2, ARHGAP22, FBXO30, TLR4, BBX, HYKK, FBXL20, SOSTDC1, TFDP2, LRIF1, NFKBIZ, CDC42BPG, ORC3, NAT9, C15orf40,
INPP5F, URI1, EVX1, DPAGT1, RRAS, MTCH2, ORAI3, LCA5, ANKRD31, GIMAP6, RGSL1, ARL17A, SHTN1, PIP4P1, CELF2, RAMAC, DNAH10OS, NOL3, SMYD4, LDLRAD4, RTN4RL2, TMC5, SMARCD2, FAF2, DIAPH2,
RHOD, ADI1, VPS41, GPR84, CYB5R4, PTAR1, GPS2, RNF157, ASPM, RBX1, P3H1, TRAIP, BEX4, YJU2, NUP37, EIF3E, SCRT1, SMIM3, MICOS10-NBL1, INHBA, FNDC3A, C11orf52, PALM3, SAXO4, CRB3,
BRI3, CCNE1, WDR44, ATF7-NPFF, ZNF155, RPS20, SLC52A3, RAD54L, TMEM115, ZNF281, DGKD, ARPC5L, TEKTIP1, DIAPH3, ARID3C, PGP, ANLN, IL1R2, PADI2, ZNF254, PPM1D, RRAGB, ERP44, LEMD1, FKBP2,
KCTD8, CSF2, TUBGCP4, IGFBP2, RCSD1, LRRC49, ZNF608, MSANTD2, CTU2, TMF1, ZWINT, LYRM4, ZSCAN25, OR11H6, POFUT1, UBA6, PTEN, SEC22A, USP11, LRRTM2, THAP4, ABR, SLC36A1, TNIK, ELOA,
ANKRD2, PABIR1, SH2B1, KNL1, IRF2BP1, PUM1, DUT, SGK3, ZNF165, CBX7, TUB, TARS3, SULT1C4, APOOL, NAT1, HECTD1, PTMS, TMEM179, SEC61B, UNC5B, ORAI1, UCN3, ITGB4, NT5DC1, TTC27,
SP2, SDCBP, C6orf141, RBMXL1, EXOC3, FBXL12, BAP1, CGGBP1, CHD1, STIL, C1QTNF2, STON1, MGAT4A, DDX24, MAGI2, EXD2, PURB, ZNF169, MDM4, RPS10, EXO1, ARHGEF15, CNPY2, ENTHD1, NOX5,
CABCOCO1, RNF130, SYPL2, SCRN1, CENPN, GFM2, GPD1L, ZNF567, CDKN1C, MTHFSD, CDK5RAP1, RNF7, BTBD3, VPS37A, MYO1E, PTPRS, PARD6B, ABHD16A, TRIM13, RNF208, TNRC6A, STN1, TIA1, DSCR8, CMKLR1,
HERC1, TAFA1, MMP19, UQCC5, PPP1R3E, SELENOW, PIN4, CTNNB1, C17orf58, CADM1, NUDT1, RECQL4, RPS28, MYO7A, FZD3, USP5, WDR48, BMS1, RPS14, ANKRD52, SLC12A2, SLC13A4, RPUSD4, TRMT2B, TOP2A,
SPDYA, PRR7, GPATCH2, MRPL38, SYT10, ZNF77, OXSM, GRP, DEGS1, FAM53B, FBXO15, GNAQ, TMEM235, CEP164, HSPA13, PABPN1, MBNL2, DMTF1, PRRC2B, HERPUD2, NHSL1, SUFU, COX5B, EMP2, FAM9C,
ARL11, FRG2C, PLAUR, SPMIP4, TRAJ27, NEDD8, GNB1, CAPRIN1, ESAM, RTN3, CRPPA, AKAP19, CEP112, TSPAN12, SYBU, COPS2, HSD17B1, LDAH, SKAP1, UVSSA, ZNF490, GLI4, PFKP, PCDHGC5, SH3BP5L,
ZNF776, KCNS3, AQP11, MPP1, YIPF2, TRIM3, CRYBG1, TRBV28, CLDN14, AP1S1, ANKFY1, TRBJ2-4, THBD, IL6R, RETN, ZNF429, RIC1, MIP, TSPAN32, NPFF, SH3D19, ADAMTS14, TRAJ4, OVCA2, ADNP2,
THY1, CREB3L3, CLCN1, CRIP3, CCAR2, SUPT16H, NCBP2, TIMM9, ZBTB5, CDC73, MRFAP1L1, GABPB2, ASRGL1, SLC40A1, PRDX6, GOLIM4, ALLC, TTN, RSPO1, AGBL2, RPL13A, KIF26B, GABRG3, DPYSL2, ARB2A,
DERA, SLMAP, FBXW2, ASB13, CHMP4B, LMNTD1, HNRNPUL2-BSCL2, NELFE, TNFSF9, NOP58, RASGEF1A, ASB7, NQO2, SPATA1, MRPS22, ANKEF1, COTL1, PPM1G, SLC17A5, SH3BP4, ASCC2, RNF138, BRCC3, SLC30A3, FAM78B,
KANSL1, ADSL, CEBPA, MLEC, RRS1, NPHP1, RAP1B, DDX31, MRPL22, DQX1, API5, GLB1, ITGB3, PTPA, DDX41, CD19, CTAGE1, HOOK1, ACVR2B, KBTBD8, HLA-DPB1, EPC1, F11R, FNDC5, PTRH2,
ELMOD3, SMARCC2, ZNF549, CRAT, PNISR, HDAC10, TRBJ1-4, CRACDL, RCAN3, RNASET2, USP49, NDP, ZNF527, ZNF513, ZNF212, CRISP1, NACC2, PTPN9, ZNF107, SLC12A5, CIDEC, ZNF512, ARMCX2, ATP5MG, HES7,
OR4D11, RHNO1, PAOX, SH3YL1, NDST3, IFT43, ARVCF, KATNAL1, SLC11A2, RALYL, PRCC, DSTYK, PDCD10, IMP3, CMPK1, COPA, RCN2, ACP1, TBC1D7, PRSS27, DRG2, DSG2, ZNF570, TTI1, BARD1,
TXNL4A, ADK, CAP1, FBXO10, LHPP, RFC3, FKBP11, XTBD1, RFLNA, ISCA2, ITPRID2, MFAP2, TBC1D30, NDRG2, ME3, TRIM67, NEIL1, PANK1, GPR21, STX8, SLC28A1, C12orf76, IRGQ, METTL23, SYNE3,
SEC14L2, DDX54, NBPF1, AP2M1, TRIM9, NSA2, SLC38A1, TEKT4, MTCL3, ILF3, CNTN2, TDG, IL17REL, RB1, GLRX3, CHMP1A, H2BC11, CSAD, ASB9, BIK, HNRNPAB, RAB11FIP1, ATP6V1F, DICER1, TDRD1,
ETS2, FCGR2A, ACP7, FXN, CIMIP2A, TTC19, HSD17B6, IGLV2-18, TEKT1, OAF, PRR5L, ZNF574, YWHAB, STK17A, TBCCD1, ACKR4, POU3F1, POLR3B, GPATCH11, LINC03041, SIN3A, FCER1G, GJD3, RPS11, PEX11G,
PLGRKT, NCOA2, KPNA1, SULT1B1, KCNH4, CNEP1R1, LEMD2, LGALS3, GGCT, TMEM59, RBMS3, PMP22, KIF7, CHSY1, SPIN4, GYPE, FRYL, CCDC93, GPALPP1, OMA1, MYO9B, DDX6, ESYT1, RNF144B, PNKD,
DCAF11, TGFBR1, STAP2, SPESP1, OR10G9, SSX5, CPSF6, KCNH6, ZNF148, LETM1, PEPD, IVNS1ABP, SCIN, GTF3C5, COA6, GRM4, CARNMT1, BRD1, FBXO32, DIP2C, RAB5A, LGI4, CDK18, POLR2E, RAP1A,
RBPJL, DNAH9, CHRNE, RAB9A, ZNF813, BRSK1, MAP4K3, ARHGAP32, FLVCR1, DARS2, ZNF224, CFAP46, IFT38, EDNRB, NLGN1, SUSD6, IFT22, HPSE, RBSN, CUL1, ACOT11, RPS6KC1, P3R3URF-PIK3R3, IGSF8, ARHGEF11,
MGST3, INS-IGF2, RAB31, KRTCAP3, NFYA, DRAM1, C5AR2, INPPL1, GTF2B, FNDC4, ARL15, D2HGDH, CNOT10, AHCYL2, LRRC63, ZKSCAN1, LIN7A, TMEM259, PRICKLE3, MAPK11, LHB, SLC13A3, ANKS6, LAMTOR2, FBXO42,
NUDT16, C1orf53, ODAD1, PMVK, H1-4, ADAMTS6, PIP5K1A, SEMA5B, CHN1, RETREG3, NNMT, COPG2, ZMAT1, WASHC2C, TECPR2, SLC6A6, ENAM, SYNGAP1, PDIA3, PIGZ, IFITM10, KIAA1586, PRMT7, VAC14, NFE2L3,
CCDC184, IGFBP5, FUT9, ALDH7A1, CERKL, DCK, PRELID2, RPL31, CCDC110, FFAR4, TRAF4, NARS1, HAPLN1, ZNF746, TBC1D4, C1QL1, RNGTT, MICU2, PIKFYVE, DHRS4L2, NSDHL, PFKFB1, LRSAM1, SARS2, BLZF1,
SAR1B, SNX12, HNRNPM, NBDY, TMEM263, FAM114A2, EBF3, MCOLN3, KCNQ2, SCML1, NT5M, TMCC3, EBP, OPA3, SIGLEC12, MS4A8, ELMO2, MTPAP, ANGPTL8, USP27X, NR2C2AP, RPS27AP5, VASH2, ZNF229, B4GALT5,
SYF2, PROP1, UPK2, ALKBH8, EML6, SCARF2, ANKRD40CL, CBFA2T2, ITM2A, STAG2, RICTOR, PTCH1, MRPL18, ZNF132, ARMCX1, TNFAIP2, CMC2, SPTLC1, TEX29, ATP6V0E2, CCNT2, SUGT1, BTNL8, DNAH11, IFIH1,
SFRP2, RASSF8, GALE, MGME1, NMU, FDX2, FAM193A, UBE2T, ALDH1L2, CLDN23, AOPEP, TMEM220, ATL3, FAM107A, MAN2C1, HCCS, KLHL21, FKBP15, HARS1, TRAF2, CKMT2, GRID1, TAF1, HNRNPH2, SESTD1,
MYL11, FBXO41, UMODL1, PTPDC1, PEX10, ZNF507, SSX1, SLC25A34, LARS2, NCAM2, CUL5, SPRING, MRS2, IGF2BP1, HNRNPA3, SLC25A13, DNAJC9, SLC50A1, TMEM196, CTNNA1, CLIC2, CAPG, ERV3-1, PCDHGB7, WNT7A,
BOK, L3MBTL2, MRPL2, PLPP5, MGAT4B, SHE, MAP3K11, DUSP2, MRPS26, TMEM33, PTHLH, KIF13B, PLSCR2, C5AR1, SLC25A44, NSRP1, NDUFB8, KIF21A, EEF1D, BRICD5, SLX9, ARHGAP21, ZNF181, CSTF1, RASGRF2,
FIRRM, PPIL2, ZNF708, MKNK1, SHCBP1, LYST, ARMH4, RAB29, UBE3D, RCAN2, P2RX7, HSPBAP1, NUDT21, TNFRSF19, FLI1, SLC61A1, ST3GAL6, UPK3B, BIVM-ERCC5, EGLN2, P4HA2, CYP19A1, DAB1, RPS6KA1, GREB1,
PARPBP, NAMPT, GET1, PCDHGB1, KITLG, TRAJ11, ZNF461, ZNF705A, LRRC41, BTBD2, CMTM3, MC5R, INO80C, LRMDA, TAP2, PAPOLG, LBHD1, MARCHF5, TMEM147, TTC4, SHCBP1L, LRP1, PFN1, KIF22, USP38,
RLF, FNDC1, RUMY1, SUPV3L1, CDK2, MLLT3, EAF1, SENP5, MTSS2, TAF11, PHOSPHO1, FBXO5, ITPR1, SFXN5, MDFI, ENPP1, NFE2L2, HUS1B, USP33, FSD1L, CENPC, MAGED1, KLHDC8B, CYP4V2, APBA1,
IER3, IL4, EPN3, CCDC69, CAPN15, XPOT, URGCP, GPBP1, ZSCAN9, NKAIN2, TBC1D9B, C17orf107, SERINC5, EFEMP1, PCDH8, RBL1, DUSP16, RASSF9, GNPDA2, CHAF1A, SH2D5, XRCC3, PSMA6, TLX2, MAP2K3,
TMEM164, TTC32, DCAKD, UNC45A, CNGB1, WSCD2, DDX11, B4GAT1, HELB, CRABP2, MRPL9, SCRN3, PAAT, PAFAH1B1, NDUFAB1, CCDC85A, TNNI3, GALNT16, TNS2, LGALS16, CC2D1A, SPMAP2L, CCN1, TLE2, ZFP69B,
ODAD2, PDS5A, SEMA4F, CYSLTR1, RBM7, RPS18, STAM2, SACK1C, PPP1R2, TOM1, RPLP0, ZNF266, SERPINF1, EDDM3A, RHBDD3, STRIP1, TRAV5, POLG2, BEST3, TRBJ2-3, ZNF627, UAP1L1, EIF2S2, SSR4, RRP8,
SMIM13, ZNF226, SCN4B, PGBD3, EPM2AIP1, DCTN6, LAMTOR5, SEMA3D, CRY2, RNF113A, DLEC1, UBOX5, COL5A3, PRR19, PLAG1, VSIG10L, SNTA1, SPINK4, RALA, METTL26, TENM2, IFT70B, CEP57L1, C19orf53, AMER1,
MGST1, CPNE5, ZNF75A, TRUB1, AKR7A2, CD3D, ITGAM, IPO11, IL19, ADGRE2, SLC27A6, THG1L, RANBP6, MTLN, MPLKIP, BRF1, TREM1, NELFCD, SLCO1B7, MED15, ZYG11A, KIAA1614, SLC25A37, KCTD14, BHMT,
MXI1, MED14, MTHFD2, ITGAV, SETDB1, P3H4, METTL16, HLA-C, STAC, TRIM2, YEATS4, ING4, DNAJB11, TMEM167A, CDC20, CLN8, ISY1, LONRF1, UFSP1, NSMCE4A, HEMK1, TK1, CIMIP5, FGF2, ICAM1,
CACFD1, ACTR8, CTNND1, BTBD17, CHCHD7, MAPDA, CLUH, FBXL18, ITGA2B, MAP3K5, FAM219B, RNASEH2C, PPP1R13L, CHFR, JAK2, HINT3, NECTIN2, RPS16, BCL2L13, CREG2, ITPKA, ALDOC, ZNF845, NR1D2, CCDC136,
IMMT, HSD17B12, CRK, BMERB1, FBLN2, LAT2, FAM86B1, OLFM4, NPAS2, PLAAT5, MRPS25, ACD, MTRNR2L4, CCR7, AXDND1, C4orf46, CPNE6, RPL5, ZNF385D, C1GALT1C1, NME2, ABCC4, CEP89, LTBP1, RBM22,
SPACA9, KRTAP5-5, PLEKHA8, PUS1, IFT52, DHX33, NBAS, IGLV2-23, VDAC3, SMAP1, ATP2B1, IDE, ROBO3, FAM50A, HACD1, BLTP3B, GDPD1, EXOSC1, KTI12, NRG2, MSRB3, GAL3ST4, CPVL, NUS1, CISD1,
MRPL1, TAFAZZIN, RAD51, SLC25A30, NDUFS5, TECTB, TRPM8, CNIH2, UGP2, RNF19B, IFI27L2, ZNF721, CCR4, USP53, UBLCP1, TTC38, SF3A1, TRBV5-7, MLXIP, RPL39, PCK2, GCG, PPP1CC, AIM2, MAP3K12,
JAG1, FZD4, ACSS3, ETS1, GAST, PYDC1, SCT, CYP20A1, TRAK1, EIF4EBP3, HNRNPU, SCYL2, FBXO22, TMOD3, HNRNPF, YARS1, NUDT15, C22orf23, CCDC83, AP4B1, SMIM19, TFAP2C, TSPYL4, AMIGO2, ARRB2,
MAPK7, HSPB3, CSF2RB, PCDH15, GLUD2, RSRC2, SIGLEC8, ELAVL4, REEP1, FABP3, ZNF664, C1orf232, THEM4, PYCR1, UQCRC2, RPS27L, CKS2, ATAD2, TRBV11-1, SEMA6A, ZDHHC24, NEMP2, CCDC122, FIP1L1, LZTFL1,
MPZ, EIF3J, ARHGAP27, ZNF816, STXBP5L, ZBTB38, MISP3, UQCC2, YIPF3, GRB2, MPPE1, ADRA2B, CSF3R, PIEZO2, MOB1B, CCNB1IP1, ARRDC2, CNGA1, C9orf40, ZIK1, CLP1, DDOST, FAM234A, TANK, USP28,
ITGA9, IRF9, TOPBP1, TRAFD1, TMT1A, CPXM2, SP140L, SEH1L, SLC35F1, SRL, ARHGAP26, TRMT13, PLXNB3, EMCN, TP53BP1, YPEL1, ANKRD60, HAPLN4, RTP3, RPL36, S100A10, MGAT2, FGF13, ZMYM3, ERAS,
KLF14, VMA12, RNF170, TAF13, ATXN1, MYB, CWC25, TESMIN, SELENOT, SBK1, GSG1, MT-CO3, SHROOM3, CYP2D7, MRGPRF, CXCL6, PAK1, AGFG2, PABPC1, CD34, ZNF566, CHI3L2, ELP2, CDK5RAP3, SLC35E3,
PDE4C, HEBP2, VAT1, TLL2, GNPNAT1, FAM50B, MPND, SKIC2, GRN, MED18, ZNF2, KIF13A, ACAD9, TMEM144, NDFIP1, CERCAM, POU3F2, BEND5, ACVR1C, H2BC12, CFAP95, DOCK5, SUOX, ZNF736, LRRN4CL,
PILRB, CTSH, DDB1, PSRC1, ANKRA2, PLA2G2E, ACTL7A, ZNF761, STXBP1, PIK3CB, DEDD2, SLC35B3, PIGF, RANBP17, STEAP4, CLEC4D, MAP3K21, EP400, ACAP2, MSH6, MCF2L2, GALNT2, ABCB4, SVOP, PLXNA2,
CATSPERE, LSM12, DRAP1, ALOX12, OSBPL8, C10orf143, UBXN10, ZNF280C, PYGL, BBS1, DNAJA2, HINT2, GATC, CCDC74B, JSRP1, KICS2, WDR90, PCNX1, ALDH1A2, NCOA4, GHR, COX11, NFIB, ZNF844, TMEM167B,
SLC9A8, GNG7, SERPINB8, STK4, CTDSPL, ARIH1, ZNF638, TAF1B, FAM184B, CALCOCO1, ABCA10, PRMT6, PLCD4, H1-10, ACHE, MRPL4, DCAF12, S100P, GTPBP3, TCIRG1, TRIP4, CITED1, FAM216B, VPS53, OPN3,
DHX58, STK3, HCN1, ZNF564, SMC6, USP17L23, PWWP3A, KLHL12, VGLL3, MMP15, MRGPRX1, SLC22A15, BAP18, DLD, EIF3I, COL19A1, SLC6A20, A1BG, PCDHGA10, ISX, SWAP70, RNASEH2A, CRYBG3, ASB2, TACO1,
ATP5F1B, DCTN3, SNX4, STON2, FAM151B, TCAIM, KDM4B, CNTLN, SOD2, MORC3, PLB1, FBXL3, PARL, MSX1, MAP3K13, CPEB3, ELAVL1, ZNF442, TRBV2, NFKB2, TNIP1, KDELR2, EEF2K, CERS5, ZNF26,
IL12A, NECAB1, ZNF575, SART3, STOML2, RHPN1, IFIT1, ATCAY, DDX5, H1-3, TLCD1, ZNF765, DDX50, MBD4, TMCO6, TDRD3, HIGD2A, CLDN2, SAYSD1, CILK1, NKX1-2, MTX3, HID1, CHRNG, DRC10,
BABAM2, GOSR1, KCNAB1, CD3G, PPP3CB, TUT4, MISFA, C1orf54, CNKSR1, HDHD3, RNF103, RAD9B, CA12, FARS2, KYAT3, SDE2, RAD54L2, TMEM72, ETV4, SMYD2, APOBEC3F, OBSCN-AS1, RNPS1, ZNF33A, OVOL3,
POLN, KLHL29, PBX3, ZNF277, TMEM37, IQGAP3, TBC1D2B, CALM2, TOMM70, NCBP2AS2, STMN3, IRS2, NEIL2, SNW1, CALHM4, TMEM268, AGR2, SMAD3, ABHD10, CFAP69, RNF24, AADAT, GGACT, NR2C1, NKAIN4,
RRAGA, USP20, IL1RN, ERO1A, ACSF2, APC, ARFGAP2, EML1, TRIP11, PCDHGA12, NAGS, USP36, HLA-G, KDM4C, OR8G1, HSPA1L, HTRA2, KIF21B, WASHC5, TTC13, PRICKLE4, UBA3, MED9, GPR6, ALYREF,
CAVIN2, COL1A1, ABITRAM, KRTAP4-11, ECT2, ADAMTS1, NRDC, FAM120B, ZNF503, ARHGDIG, ITGB1BP1, CCDC177, TRPV4, CHIC1, RPS6, TACC3, NOP2, ZNF582, MT-ATP8, CAND1, PRUNE1, NCOA1, NFATC4, RXRA, EFHC2,
COQ5, BTBD9, DIPK1A, ZFP1, ARRDC3, NEDD4, DOP1A, C18orf21, IL7R, EFHC1, SLC71A1, SLC35A4, METTL8, FARP1, H2AC12, PMS2, NCAPG, HECW1, APMAP, CD244, GJA5, LIPM, SLA2, ECHDC2, PALLD,
ZNF316, TMEM216, RAB7B, DLGAP1, RAPGEF1, PJVK, TOGARAM1, C1QTNF12, ZFP37, ANK1, CCNYL1, CCAR1, NSD2, ID3, KMT5B, TRAPPC12, G0S2, GYG1, EVPL, USP24, DRC9, FIBCD1, SUCLG2, USP37, CNOT12,
BRAF, RPS5, SLC7A4, HGD, UNKL, MAPK12, SAT1, CEP126, PPP1R35, CASP7, TMEM82, CCDC30, ZNF784, FBXO33, NUDT22, ARMCX6, NT5C3B, SH3BGR, SLC25A3, GUK1, TRMT61B, TRIM8, PAICS, PDS5B, TRGV2,
MAPK8, MYO5B, CAGE1, PTK7, ARIH2OS, DNAAF19, TASOR2, PGM2, HOXA9, MBD3L1, PHB1, NAXD, NEBL, F13B, UBE2K, CCDC102B, WWOX, MOCS2, AP3S1, CCDC34, RHCG, PPIP5K2, BUD23, MRPL44, TMEM239,
PRKCB, POTEH, CPA4, ANKRD24, ANKRD42, RPS3, MTMR4, WWTR1, CD300LG, CHL1, NARF, RGS1, TCHP, ZNF773, WWP1, KCNJ1, CENPM, MED12, RIOK2, KCNG3, MIOX, ACVR1B, PSD3, KPNA6, MELTF,
FAM185A, RASSF4, IFFO2, TNNT3, BAHD1, NOS3, RTCB, DGCR6L, TIGD4, PPCS, ALKBH5, RAB32, HOXB9, EXOC6, HSPE1-MOB4, ARHGAP24, NOS1AP, SP5, PADI1, CCNL2, H1-0, PSMB4, HTATIP2, GCGR, CHPF2,
ZNF417, GON7, ZDHHC23, ZC3H6, GPR83, DYNC1LI1, C20orf96, SMC1A, CTR9, SCG2, ARID4A, EXOC2, TM9SF2, TPP2, C1QA, CXorf58, GRIN1, NKG7, DUSP4, ZKSCAN5, SEC23B, IGHMBP2, KMT2E, CCSAP, MYLK,
BOLL, DYNC2I2, EXOSC4, CELSR3, PRORP, STK38, OLFM1, SETD6, TFEB, ESYT3, STRN4, NLRP4, ATP8B3, CA5B, UBE2B, ZNF321P, STIMATE, WIF1, ZNF227, TTC6, DNAAF2, TTBK2, PHTF2, SERTM2, RHOT1,
TTC39A, RANBP1, QPCTL, FRMD6, INTS9, ZCCHC10, PTPN18, INHA, PARP9, RAD23B, IL1R1, NPM2, IGSF9B, PCLAF, GMIP, MRGPRX2, RCBTB2, TBC1D32, PLCD1, XYLT2, FAM220A, ATP1B1, TMPRSS5, NCF2, PROK2,
TMEM71, ZNF821, TMSB15A, PDK3, AGPAT5, APBA3, EFNB1, SLC7A11, ZNF598, CDAN1, ESF1, NLRC5, IL2RB, ANKLE2, CD164, KMT2C, VSIR, NRIP3, MOGAT2, TYW1, APBB1, RWDD2B, DMXL2, ITFG1, DNAJC12,
NCKAP1, WNT5B, UBP1, PPP5C, TRARG1, CD2AP, NBR1, CDK15, ACAD11, AP3S2, BLCAP, PTGIR, PAIP1, AGL, TMTC3, CBX1, GPRASP2, VSTM4, TMEM209, LY6D, SAMD9L, ANPEP, COL27A1, UFSP2, ITSN2,
STK38L, BAG5, MTR, TGM1, BRF2, COX15, SLC22A5, MEGF8, TSR2, CHST11, TMEM260, CUTC, TROAP, RHAG, ZNF214, GTF3A, TSLIG3B, NDUFAF7, NRROS, PMS1, TRIM28, UBASH3B, COPS5, XRCC5, PCNX3,
SACK1E, PAPSS2, CSNK1E, ZNF112, TMEM170B, MAEL, TMEM134, NUP155, PSME2, CCDC66, SMIM5, LRRN3, UBQLN4, EIF4EBP2, H2BC13, ITLN2, BCR, MS4A4A, ZNG1C, MOB4, NSMCE1, ANO4, SPATA2, PCP4, TMEM232,
CPLANE2, IARS1, TREML4, PIGG, OXER1, PPP1R26, NUP50, MIIP, TMEM248, NUP188, TLCD4-RWDD3, SH2D3A, EGR3, ASCC1, ZNF814, RAP2C, TBP, ARFGEF2, WNT16, LGALS9, SFN, EHBP1L1, TMIE, BCAT1, LRTM1
